# signal transduction by p53 class mediator

Organism: Xenopus tropicalis
Source: Gene Ontology annotations
Aspect: biological process
Evidence codes: IEA electronic annotation

An intracellular signaling process that is induced by the cell cycle regulator phosphoprotein p53 or an equivalent protein.

Genes annotated directly (1):
- cdkn1a (cyclin-dependent kinase inhibitor 1A): acts upstream of or within, IEA

Further genes annotated to more specific terms (15):
batf, cdip1, chek2, chn2, fhit, foxm1, fzd7, hipk1, hipk2, rps6ka6, tp53, tp63, tp73, uri1, usp10

Identifier: GO:0072331
Parent terms: is a intracellular signal transduction
Child terms with annotated genes: DNA damage response, signal transduction by p53 class mediator (6); intrinsic apoptotic signaling pathway by p53 class mediator (9)
